GO term: endodeoxyribonuclease activator activity
Species: Schizosaccharomyces pombe
Database: Gene Ontology annotations
Description: Binds to and increases the activity of an endodeoxyribonuclease.
Identifier: GO:0140656
Parent terms: is a nuclease activator activity
Aspect: molecular function
Evidence codes: IDA direct assay

Genes annotated directly (2):
- ctp1 (CtIP family endonuclease): enables, IDA (has input mre11) PMID:33836577
- pxd1 (protein Pdx1): enables, IDA (has input rad16) PMID:25203555
